Organism: Homo sapiens
Source: Gene Ontology annotations
Aspect: molecular function
Evidence codes: NAS non-traceable author statement

Genes annotated directly (1):
- IL21R: enables, NAS PMID:11081504

Complexes and other annotated entities (1):
- Interleukin-21 receptor-ligand complex: enables, NAS PMID:37339051

GO term: interleukin-21 receptor activity
Combining with interleukin-21 and transmitting the signal from one side of the membrane to the other to initiate a change in cell activity.
Identifier: GO:0001532
Synonyms: IL-21 receptor activity; IL-21R
Parent terms: is a cytokine receptor activity
